Disease: Wiskott-Aldrich syndrome
Species: Homo sapiens
Database: Rat Genome Database disease ontology annotations
Description: A syndrome that is characterized by abnormal immune system function and a reduced ability to form blood clots resulting from a decrease in the number and size of blood cell fragments involved in clotting (microthrombocytopenia).
Identifier: DOID:9169
Synonyms: Aldrich syndrome; eczema-thrombocytopenia-immunodeficiency syndrome; eczema-thrombocytopenia-immunodeficiency syndromes; IMD2; immunodeficiency 2; WAS
Parent terms: is a X-linked recessive disease; is a hemorrhagic disease; is a lymphopenia; is a Inherited Blood Coagulation Disease
Child terms with annotated genes: Wiskott-Aldrich Syndrome 2 (1)
Evidence codes: EXP inferred from experiment; IAGP association of genotype and phenotype; ISS sequence or structural similarity

Genes annotated directly (5):
- FOXP3 (forkhead box P3): ISS from MouseDO
- WAS (WASP actin nucleation promoting factor): EXP from CTD PMID:11598004; IAGP from ClinVar; IAGP from OMIM; 24 more
- WASHC4 (WASH complex subunit 4): ISS from MouseDO
- WIPF1 (WAS/WASL interacting protein family member 1): EXP from CTD
- WRN (WRN RecQ like helicase): IAGP from ClinVar PMID:10069711; IAGP from ClinVar PMID:25741868
